Organism: Xenopus tropicalis
Source: Alliance of Genome Resources disease annotations
Further genes annotated only to more specific terms: 733
Evidence codes: IEA electronic annotation

Associated genes (345):
- abat: implicated via orthology, IEA based on Abat (Rno)
- abcc5 (ATP binding cassette subfamily C member 5): marker via orthology, IEA based on Abcc5 (Rno)
- abcg2: marker via orthology, IEA based on Abcg2 (Rno)
- ace: marker via orthology, IEA based on Ace (Rno)
- adcyap1: marker via orthology, IEA based on Adcyap1 (Rno)
- adcyap1r1: marker via orthology, IEA based on Adcyap1r1 (Rno)
- adgrl1: marker via orthology, IEA based on Adgrl1 (Rno)
- adipoq: implicated via orthology, IEA based on Adipoq (Rno)
- adm: marker via orthology, IEA based on Adm (Rno)
- adnp: implicated via orthology, IEA based on Adnp (Rno)
- adora2a (adenosine A2a receptor): implicated via orthology, IEA based on Adora2a (Rno)
- adrb1: implicated via orthology, IEA based on Adrb1 (Rno)
- adrb2: implicated via orthology, IEA based on Adrb2 (Rno)
- agt: marker via orthology, IEA based on Agt (Rno)
- agtr2: implicated via orthology, IEA based on Agtr2 (Rno)
- ahr: marker via orthology, IEA based on Ahr (Rno)
- aif1l: marker via orthology, IEA based on Aif1 (Rno)
- akt2: implicated via orthology, IEA based on Akt2 (Rno)
- alb: marker via orthology, IEA based on Alb (Rno)
- aldoa: marker via orthology, IEA based on Aldoa (Rno)
- alox5: marker via orthology, IEA based on Alox5 (Rno)
- angpt1 (angiopoietin 1): implicated via orthology, IEA based on ANGPT1 (Hsa)
- anxa1: marker via orthology, IEA based on Anxa1 (Rno)
- anxa1.3: marker via orthology, IEA based on Anxa1 (Rno)
- aoc2: implicated via orthology, IEA based on Aoc3 (Rno)
- aoc3: implicated via orthology, IEA based on Aoc3 (Rno)
- apaf1: marker via orthology, IEA based on Apaf1 (Rno)
- apcs.2 (amyloid P component, serum, gene 2): marker via orthology, IEA based on Crp (Rno)
- apcs.3: marker via orthology, IEA based on Crp (Rno)
- apex1: marker via orthology, IEA based on Apex1 (Rno)
- aqp4: marker via orthology, IEA based on Aqp4 (Rno)
- arc3: marker via orthology, IEA based on Cd55 (Rno)
- arg1: marker via orthology, IEA based on Arg1 (Rno)
- arid1b (AT-rich interaction domain 1B): implicated via orthology, IEA based on Arid1b (Rno)
- asl: marker via orthology, IEA based on Asl (Rno)
- ass1 (argininosuccinate synthase 1): marker via orthology, IEA based on Ass1 (Rno)
- atg5: marker via orthology, IEA based on Atg5 (Rno)
- atp5f1d: marker via orthology, IEA based on Atp5f1d (Rno)
- bad: marker via orthology, IEA based on Bad (Rno)
- bag1: implicated via orthology, IEA based on Bag1 (Rno)
- bag3: marker via orthology, IEA based on Bag3 (Rno)
- bax: marker via orthology, IEA based on Bax (Rno)
- bdnf: marker via orthology, IEA based on Bdnf (Rno)
- becn1: marker via orthology, IEA based on Becn1 (Rno)
- bid: implicated via orthology, IEA based on Bid (Rno)
- birc5: implicated via orthology, IEA based on Birc5 (Rno)
- bmp6: marker via orthology, IEA based on Bmp6 (Rno)
- bmpr2: marker via orthology, IEA based on Bmpr2 (Rno)
- bpi: marker via orthology, IEA based on Lbp (Rno)
- bpi5: marker via orthology, IEA based on Lbp (Rno)
- bpil: marker via orthology, IEA based on Lbp (Rno)
- bsg: marker via orthology, IEA based on Bsg (Rno)
- btg2: marker via orthology, IEA based on Btg2 (Rno)
- c3: marker via orthology, IEA based on C3 (Rno)
- c3ar1: implicated via orthology, IEA based on C3ar1 (Rno)
- c5: implicated via orthology, IEA based on C5 (Rno)
- c5ar1: implicated via orthology, IEA based on C5ar1 (Rno)
- calcb: implicated via orthology, IEA based on Calca (Rno)
- casp1 (caspase 1): implicated via orthology, IEA based on Casp1 (Rno) | marker via orthology, IEA based on Casp12 (Rno)
- casp3.2: implicated via orthology, IEA based on Casp3 (Rno)
- casp6: marker via orthology, IEA based on Casp6 (Rno)
- casp9: marker via orthology, IEA based on Casp9 (Rno)
- cast: marker via orthology, IEA based on Cast (Rno)
- cat: implicated via orthology, IEA based on Cat (Rno)
- cat.2: implicated via orthology, IEA based on Cat (Rno)
- cat.3: implicated via orthology, IEA based on Cat (Rno)
- cav1: marker via orthology, IEA based on Cav1 (Rno)
- ccl5: marker via orthology, IEA based on Ccl5 (Rno)
- ccn2: marker via orthology, IEA based on Ccn2 (Rno)
- ccnb1.2: marker via orthology, IEA based on Ccnb1 (Rno)
- ccnd1: marker via orthology, IEA based on Ccnd1 (Rno)
- ccne1: marker via orthology, IEA based on Ccne1 (Rno)
- ccng1: marker via orthology, IEA based on Ccng1 (Rno)
- cd14: marker via orthology, IEA based on Cd14 (Rno)
- cd2ap: marker via orthology, IEA based on Cd2ap (Rno)
- cd40: implicated via orthology, IEA based on Cd40 (Rno)
- cd40lg: implicated via orthology, IEA based on Cd40lg (Rno)
- cd44: marker via orthology, IEA based on Cd44 (Rno)
- cd59: implicated via orthology, IEA based on Cd59b (Rno)
- cdc42: implicated via orthology, IEA based on Cdc42 (Rno)
- cdk5: implicated via orthology, IEA based on Cdk5 (Rno)
- cdk5r1 (cyclin-dependent kinase 5, regulatory subunit 1 (p35)): marker via orthology, IEA based on Cdk5r1 (Rno)
- cdkn1a: marker via orthology, IEA based on Cdkn1a (Rno)
- cdkn1b: marker via orthology, IEA based on Cdkn1b (Rno)
- cfh: marker via orthology, IEA based on Cfh (Rno)
- cfhr5: marker via orthology, IEA based on Cfh (Rno)
- cldn1: marker via orthology, IEA based on Cldn1 (Rno)
- cldn3: marker via orthology, IEA based on Cldn3 (Rno)
- cldn4: marker via orthology, IEA based on Cldn4 (Rno)
- cldn5: marker via orthology, IEA based on Cldn5 (Rno)
- cnr1: implicated via orthology, IEA based on Cnr1 (Rno)
- creb1: marker via orthology, IEA based on Creb1 (Rno)
- crp.1: marker via orthology, IEA based on Crp (Rno)
- crp.2: marker via orthology, IEA based on Crp (Rno)
- csf3 (colony stimulating factor 3): implicated via orthology, IEA based on CSF3 (Hsa)
- ctns: implicated via orthology, IEA based on ERS1 (Sce)
- ctsb: marker via orthology, IEA based on Ctsb (Rno)
- cxcl10: marker via orthology, IEA based on CXCL10 (Hsa), Cxcl10 (Rno)
- cxcl12: marker via orthology, IEA based on Cxcl12 (Rno)
- cxcl2: marker via orthology, IEA based on Cxcl1 (Rno)
- cxcl8a.2: marker via orthology, IEA based on Cxcl2 (Rno)
- cxcl8b.2: marker via orthology, IEA based on Cxcl2 (Rno)
- cxcl9: marker via orthology, IEA based on CXCL10 (Hsa), Cxcl10 (Rno)
- cxcr3.2: marker via orthology, IEA based on Cxcr3 (Rno)
- cxcr4 (C-X-C motif chemokine receptor 4): implicated via orthology, IEA based on Cxcr4 (Rno)
- cyba: marker via orthology, IEA based on Cyba (Rno)
- cybb: marker via orthology, IEA based on Cybb (Rno)
- cyp19a1: marker via orthology, IEA based on Cyp19a1 (Rno)
- cyp1a1: marker via orthology, IEA based on Cyp1a2 (Rno)
- cysltr1: marker via orthology, IEA based on Cysltr1 (Rno)
- dcc: marker via orthology, IEA based on Dcc (Rno)
- dll4: marker via orthology, IEA based on Dll4 (Rno)
- dsg1: marker via orthology, IEA based on Dsg1 (Rno)
- edn1: marker via orthology, IEA based on Edn1 (Rno)
- edn2: marker via orthology, IEA based on Edn2 (Rno)
- ednrb: marker via orthology, IEA based on Ednrb (Rno)
- eef2: marker via orthology, IEA based on Eef2 (Rno)
- eef2.2: marker via orthology, IEA based on Eef2 (Rno)
- egf: implicated via orthology, IEA based on EGF (Hsa)
- egr1: marker via orthology, IEA based on Egr1 (Rno)
- eif2ak3: implicated via orthology, IEA based on Eif2ak3 (Rno)
- eif2s1: implicated via orthology, IEA based on Eif2s1 (Rno)
- ep300: marker via orthology, IEA based on Ep300 (Rno)
- epas1: marker via orthology, IEA based on Epas1 (Rno)
- epha2: implicated via orthology, IEA based on Epha2 (Rno)
- epx (eosinophil peroxidase): marker via orthology, IEA based on Mpo (Rno)
- ercc1: implicated via orthology, IEA based on Ercc1 (Rno)
- f2: implicated via orthology, IEA based on F2 (Rno)
- f7: implicated via orthology, IEA based on F7 (Hsa)
- fas: implicated via orthology, IEA based on Fas (Rno)
- faslg: marker via orthology, IEA based on Faslg (Rno)
- fgf1 (fibroblast growth factor 1): implicated via orthology, IEA based on FGF1 (Hsa), Fgf1 (Rno)
- fos (FBJ murine osteosarcoma viral oncogene homolog): marker via orthology, IEA based on Fos (Rno)
- fosl1: marker via orthology, IEA based on Fosl1 (Rno)
- fosl2: marker via orthology, IEA based on Fosl2 (Rno)
- gapdh: marker via orthology, IEA based on Gapdh (Rno)
- gch1: marker via orthology, IEA based on Gch1 (Rno)
- gh2: implicated via orthology, IEA based on GH1 (Hsa)
- gja1: marker via orthology, IEA based on Gja1 (Rno)
- gjb2: marker via orthology, IEA based on Gjb2 (Rno)
- glud1: marker via orthology, IEA based on Glud1 (Rno)
- gnai2: marker via orthology, IEA based on Gnai2 (Rno)
- gnai3: marker via orthology, IEA based on Gnai3 (Rno)
- gpt: marker via orthology, IEA based on Gpt (Rno)
- gpx3: implicated via orthology, IEA based on GPX3 (Hsa)
- gria1: marker via orthology, IEA based on Gria1 (Rno)
- grik2: implicated via orthology, IEA based on Grik2 (Rno)
- grik5: implicated via orthology, IEA based on Grik5 (Rno)
- grin2a: marker via orthology, IEA based on Grin2a (Rno)
- grin2b: marker via orthology, IEA based on Grin2b (Rno)
- gsr: marker via orthology, IEA based on Gsr (Rno)
- hif1a: marker via orthology, IEA based on Hif1a (Rno)
- hmgb1: marker via orthology, IEA based on Hmgb1 (Rno)
- hmgcr: implicated via orthology, IEA based on Hmgcr (Rno)
- hmox1: implicated via orthology, IEA based on Hmox1 (Rno)
- hrh3: implicated via orthology, IEA based on Hrh3 (Rno)
- hsp70 (heat shock 70kDa protein): marker via orthology, IEA based on HSPA1B (Hsa), Hspa1a (Rno)
- hspa1b: marker via orthology, IEA based on HSPA1B (Hsa), Hspa1a (Rno)
- hspa1l: marker via orthology, IEA based on HSPA1B (Hsa), Hspa1a (Rno)
- hspa5: implicated via orthology, IEA based on Hspa5 (Rno)
- htr1b: marker via orthology, IEA based on Htr1b (Rno)
- ifng: marker via orthology, IEA based on Ifng (Rno)
- il10: marker via orthology, IEA based on Il10 (Rno) | implicated via orthology, IEA based on IL10 (Hsa), Il10 (Rno)
- il18: marker via orthology, IEA based on Il18 (Rno)
- il6: implicated via orthology, IEA based on Il6 (Rno)
- irf1: marker via orthology, IEA based on Irf1 (Rno)
- itga2b (integrin subunit alpha 2b): implicated via orthology, IEA based on Itga2b (Rno)
- itgav: implicated via orthology, IEA based on Itgav (Rno)
- itgb3: implicated via orthology, IEA based on Itgb3 (Rno)
- jak2: implicated via orthology, IEA based on Jak2 (Rno)
- kcnj8 (potassium inwardly rectifying channel subfamily J member 8): implicated via orthology, IEA based on Kcnj8 (Rno)
- kcnn4: implicated via orthology, IEA based on Kcnn4 (Rno)
- kdr: marker via orthology, IEA based on Kdr (Rno)
- keap1: marker via orthology, IEA based on Keap1 (Rno)
- kit: marker via orthology, IEA based on Kit (Rno)
- kitlg: marker via orthology, IEA based on Kitlg (Rno)
- ldlr: marker via orthology, IEA based on Ldlr (Rno)
- lep: implicated via orthology, IEA based on Lep (Rno)
- lipc: marker via orthology, IEA based on Lipc (Rno)
- LOC100485189: marker via orthology, IEA based on Klk1 (Rno)
- LOC100485197: marker via orthology, IEA based on Muc2 (Rno)
- LOC100485347: marker via orthology, IEA based on Klk1 (Rno)
- LOC100485356: marker via orthology, IEA based on Muc2 (Rno)
- LOC100485405: marker via orthology, IEA based on Muc2 (Rno)
- LOC100485927: marker via orthology, IEA based on Tlr2 (Rno)
- LOC100487533: marker via orthology, IEA based on Klk1 (Rno)
- LOC100487769: marker via orthology, IEA based on Crp (Rno)
- LOC100487834: marker via orthology, IEA based on Aqp4 (Rno)
- LOC100489587: marker via orthology, IEA based on Crp (Rno)
- LOC100489659: marker via orthology, IEA based on Crp (Rno)
- LOC100489735: marker via orthology, IEA based on Mmp3 (Rno)
- LOC100489750 (C-reactive protein): marker via orthology, IEA based on Crp (Rno)
- LOC100490280: marker via orthology, IEA based on Muc2 (Rno)
- LOC100490829 (C-reactive protein): marker via orthology, IEA based on Crp (Rno)
- LOC100491214: marker via orthology, IEA based on Mmp3 (Rno)
- LOC100491547: marker via orthology, IEA based on Mmp3 (Rno)
- LOC100491668: implicated via orthology, IEA based on Eif2s1 (Rno)
- LOC100491968: marker via orthology, IEA based on C3 (Rno)
- LOC100492134: marker via orthology, IEA based on C3 (Rno)
- LOC100492329: marker via orthology, IEA based on Muc2 (Rno)
- LOC100492966: marker via orthology, IEA based on C3 (Rno)
- LOC100494113: marker via orthology, IEA based on Muc2 (Rno)
- LOC100494223: marker via orthology, IEA based on S100b (Rno)
- LOC100494645: marker via orthology, IEA based on Crp (Rno)
- LOC100494743: implicated via orthology, IEA based on Icam1 (Rno)
- LOC100494747 (mucin-2): marker via orthology, IEA based on Muc2 (Rno)
- LOC100494903: implicated via orthology, IEA based on Icam1 (Rno)
- LOC100496716 (interleukin-18): marker via orthology, IEA based on Il18 (Rno)
- LOC100497748: marker via orthology, IEA based on Thbd (Rno)
- LOC100497753: implicated via orthology, IEA based on mec-4 (Cel)
- LOC100497756: marker via orthology, IEA based on Muc2 (Rno)
- LOC100497762: marker via orthology, IEA based on C3 (Rno)
- LOC100497914: marker via orthology, IEA based on C3 (Rno)
- LOC100498223: marker via orthology, IEA based on Muc2 (Rno)
- LOC100498375: marker via orthology, IEA based on Muc2 (Rno)
- LOC101730495: marker via orthology, IEA based on Crp (Rno)
- LOC101731927: marker via orthology, IEA based on Zfp354a (Rno)
- LOC101732725: marker via orthology, IEA based on Zfp354a (Rno)
- LOC101734099: marker via orthology, IEA based on C3 (Rno)
- LOC101734939: marker via orthology, IEA based on Zfp354a (Rno)
- LOC108644479: marker via orthology, IEA based on Crp (Rno)
- LOC108644500: implicated via orthology, IEA based on Icam1 (Rno)
- LOC108646250: marker via orthology, IEA based on C3 (Rno)
- LOC116406477: marker via orthology, IEA based on Zfp354a (Rno)
- lonp1 (lon peptidase 1, mitochondrial): implicated via orthology, IEA based on Lonp1 (Rno)
- manf: marker via orthology, IEA based on Manf (Rno)
- map1lc3a: marker via orthology, IEA based on Map1lc3a (Rno)
- map2: marker via orthology, IEA based on Map2 (Rno)
- mapk8: implicated via orthology, IEA based on Mapk8 (Rno)
- mapk8ip3: implicated via orthology, IEA based on Mapk8ip3 (Rno)
- mbl2 (mannose binding lectin 2): implicated via orthology, IEA based on MBL2 (Hsa)
- met: marker via orthology, IEA based on Met (Rno)
- MGC108147: marker via orthology, IEA based on Crp (Rno)
- mmp14: implicated via orthology, IEA based on Mmp14 (Rno)
- mmp9.2: implicated via orthology, IEA based on Mmp9 (Rno)
- mpo: marker via orthology, IEA based on Mpo (Rno)
- mthfr: implicated via orthology, IEA based on MTHFR (Hsa)
- mtor (mechanistic target of rapamycin kinase): implicated via orthology, IEA based on Mtor (Rno)
- muc1: marker via orthology, IEA based on Muc1 (Rno)
- muc13 (mucin 13, cell surface associated): marker via orthology, IEA based on Muc13 (Rno)
- muc2: marker via orthology, IEA based on Muc2 (Rno)
- nes: marker via orthology, IEA based on Nes (Rno)
- nfkbia: marker via orthology, IEA based on Nfkbia (Rno)
- nos1: implicated via orthology, IEA based on Nos1 (Rno)
- nos2: marker via orthology, IEA based on Nos2 (Rno)
- nos3 (nitric oxide synthase 3): implicated via orthology, IEA based on Nos3 (Rno)
- nox4: marker via orthology, IEA based on Nox4 (Rno)
- npy: marker via orthology, IEA based on Npy (Rno)
- nqo1: marker via orthology, IEA based on Nqo1 (Rno)
- nr1h4: marker via orthology, IEA based on Nr1h4 (Rno)
- oga: implicated via orthology, IEA based on Oga (Rno)
- oprm1: marker via orthology, IEA based on Oprm1 (Rno)
- otc: marker via orthology, IEA based on Otc (Rno)
- oxt: implicated via orthology, IEA based on Oxt (Rno)
- parg: implicated via orthology, IEA based on Parg (Rno)
- parp1: marker via orthology, IEA based on Parp1 (Rno)
- pcsk2 (proprotein convertase subtilisin/kexin type 2): marker via orthology, IEA based on Pcsk2 (Rno)
- pde5a: implicated via orthology, IEA based on Pde5a (Rno)
- pecam1: implicated via orthology, IEA based on Pecam1 (Rno)
- pik3r1: marker via orthology, IEA based on Pik3r1 (Rno)
- pklr: marker via orthology, IEA based on Pklr (Rno)
- pla2g4a: implicated via orthology, IEA based on Pla2g4a (Rno)
- plat: implicated via orthology, IEA based on Plat (Rno)
- pld2: marker via orthology, IEA based on Pld2 (Rno)
- pnmt: marker via orthology, IEA based on PNMT (Hsa)
- ppp1r15b: marker via orthology, IEA based on PPP1R15A (Hsa)
- ppp3ca: implicated via orthology, IEA based on Ppp3ca (Rno)
- prkca: marker via orthology, IEA based on Prkca (Rno)
- proc: implicated via orthology, IEA based on PROC (Hsa)
- prss1: marker via orthology, IEA based on Prss2 (Rno)
- ptafr (platelet activating factor receptor): implicated via orthology, IEA based on Ptafr (Rno)
- pten: implicated via orthology, IEA based on Pten (Rno)
- ptges: marker via orthology, IEA based on Ptges (Rno)
- ptgs1: implicated via orthology, IEA based on PTGS1 (Hsa)
- ptgs2: implicated via orthology, IEA based on Ptgs2 (Rno)
- ptk2: marker via orthology, IEA based on Ptk2 (Rno)
- ptk2b: implicated via orthology, IEA based on Ptk2b (Rno)
- rela: marker via orthology, IEA based on Rela (Rno)
- scfd1: marker via orthology, IEA based on Scfd1 (Rno)
- scnn1a: implicated via orthology, IEA based on mec-4 (Cel)
- scnn1b: implicated via orthology, IEA based on mec-4 (Cel)
- scnn1d: implicated via orthology, IEA based on mec-4 (Cel)
- scnn1g: implicated via orthology, IEA based on mec-4 (Cel)
- sell: marker via orthology, IEA based on Sell (Rno)
- selp: marker via orthology, IEA based on Selp (Rno)
- serpinc1 (serpin peptidase inhibitor, clade C (antithrombin), member 1): marker via orthology, IEA based on Serpinc1 (Rno)
- serpine1: implicated via orthology, IEA based on Serpine1 (Rno)
- serpine2: marker via orthology, IEA based on Serpine2 (Rno)
- sf1 (splicing factor 1): implicated via orthology, IEA based on Sf1 (Rno)
- sftpc (surfactant, pulmonary-associated protein C): implicated via orthology, IEA based on Sftpc (Rno)
- si (sucrase-isomaltase): marker via orthology, IEA based on Si (Rno)
- siah1: marker via orthology, IEA based on Siah1 (Rno)
- sigmar1: implicated via orthology, IEA based on Sigmar1 (Rno)
- slc2a1: marker via orthology, IEA based on Slc2a1 (Rno)
- slc2a3: marker via orthology, IEA based on Slc2a3 (Rno)
- slc30a4: marker via orthology, IEA based on Slc30a4 (Rno)
- slc6a11: marker via orthology, IEA based on Slc6a11 (Rno)
- slc8a1: marker via orthology, IEA based on Slc8a1 (Rno)
- slc8a2: marker via orthology, IEA based on Slc8a2 (Rno)
- slc8a3: marker via orthology, IEA based on Slc8a3 (Rno)
- slc9a1: implicated via orthology, IEA based on Slc9a1 (Rno)
- slco1b3: marker via orthology, IEA based on Slco1b2 (Rno)
- slk: marker via orthology, IEA based on Slk (Rno)
- socs1: marker via orthology, IEA based on Socs1 (Rno)
- socs3: implicated via orthology, IEA based on Socs3 (Rno)
- socs4: marker via orthology, IEA based on Socs4 (Rno)
- sod2 (superoxide dismutase 2): marker via orthology, IEA based on Sod2 (Rno) | implicated via orthology, IEA based on SOD2 (Hsa)
- src: marker via orthology, IEA based on Src (Rno)
- stat1: implicated via orthology, IEA based on Stat1 (Rno)
- stat2: marker via orthology, IEA based on Stat2 (Rno)
- stat5b: marker via orthology, IEA based on Stat5a (Rno), Stat5b (Rno)
- stat6: marker via orthology, IEA based on Stat6 (Rno)
- stc1: marker via orthology, IEA based on Stc1 (Rno)
- stc2: marker via orthology, IEA based on Stc2 (Rno)
- sult1e1: marker via orthology, IEA based on Sult1e1 (Rno)
- tbxas1: implicated via orthology, IEA based on Tbxas1 (Rno)
- tfam: implicated via orthology, IEA based on Tfam (Rno)
- tgfbr2: marker via orthology, IEA based on Tgfbr2 (Rno)
- th: marker via orthology, IEA based on TH (Hsa)
- thbd: marker via orthology, IEA based on Thbd (Rno)
- timp3: marker via orthology, IEA based on Timp3 (Rno)
- tjp1: marker via orthology, IEA based on Tjp1 (Rno)
- tlr2: marker via orthology, IEA based on Tlr2 (Rno)
- tlr3: marker via orthology, IEA based on Tlr3 (Rno)
- tmbim6: marker via orthology, IEA based on Tmbim6 (Rno)
- tnf (tumor necrosis factor): marker via orthology, IEA based on Tnf (Rno)
- tnfrsf1a: implicated via orthology, IEA based on Tnfrsf1a (Rno)
- tp53: marker via orthology, IEA based on Tp53 (Rno)
- traf6: marker via orthology, IEA based on Traf6 (Rno)
- trpc6 (transient receptor potential cation channel, subfamily C, member 6): implicated via orthology, IEA based on Trpc6 (Rno)
- trpm7: marker via orthology, IEA based on Trpm7 (Rno)
- try10 (trypsin 10): marker via orthology, IEA based on Prss2 (Rno)
- txn2: marker via orthology, IEA based on Txn2 (Rno)
- txnrd1: marker via orthology, IEA based on Txnrd1 (Rno)
- txnrd2: marker via orthology, IEA based on Txnrd2 (Rno)
- vcam1: marker via orthology, IEA based on Vcam1 (Rno)
- vwf: marker via orthology, IEA based on Vwf (Rno)
- XB5810166: marker via orthology, IEA based on Crp (Rno)
- XB5886928: marker via orthology, IEA based on Crp (Rno)
- XB5892783: marker via orthology, IEA based on Trpm7 (Rno)
- XB5909790: marker via orthology, IEA based on Txn1 (Rno)
- xdh: marker via orthology, IEA based on Xdh (Rno)
- znf470: marker via orthology, IEA based on Zfp354a (Rno)
- znf484: marker via orthology, IEA based on Zfp354a (Rno)
- znf665: marker via orthology, IEA based on Zfp354a (Rno)

Disease: ischemia
A vascular disease that is characterized by a restriction in blood supply to tissues.
Identifier: DOID:326
Synonyms: ischemias
Parent terms: is a vascular disease; is a Pathologic Processes
Child terms with annotated genes: limb ischemia (16); retinal ischemia (8); brain ischemia (584); Reperfusion Injury (231); Myocardial Ischemia (545)
